Drug targets in DrugBank (Homo sapiens), target genes, then the drug

DRD3, HTR1A, DRD2, DRD4: Pardoprunox
DRD3, DRD2, KCNH2, CALM1: Pimozide
DRD3, HTR2B, HTR1A, DRD2, DRD4, ADRA2C: Piribedil
DRD3, ADRA2A, HTR1A, DRD2, DRD4: Pramipexole
DRD3, DRD2, HTR2A, DRD4, SIGMAR1: Remoxipride
DRD3, HTR1A, DRD2, DRD4, DRD1, DRD5, ADRA2B: Rotigotine
DRD3, HTR1A, DRD2: Sarizotan
DRD3, DRD2, DRD4, CA3, CA2: Sulpiride
DRD3, DRD2, DRD4: Sumanirole
DRD3, HTR1A, OPRM1, GRIA1, SLC6A4: Tianeptine
DRD3, DRD2: Trazpiroben
DSP, HSPB1, ALDOA, DDX5, RPL23A, G6PD, PPIA, MDH1, ATP5F1A, P4HB, FLNA, CYCS, CCT3, LDHB, LDHA, TUBA1A, NPEPPS, ATP5MG, ENO1, TPM1, LGALS1, GAPDH, PKM, HNRNPK, ANXA2, EEF1A1, HSPA8, VIM, RPL4, GAPDHS, HP1BP3, SRP14, ACTG1, RPS17, TPI1, RPS19, CSRP1, SNRPD2, RPS18, DPYSL2, CFL1, CAST, PFN1, ALB, RPL35, CLIC1, RPS13, RPS9, RPS8, GPI, RPS5, PRDX1, KHSRP, PGAM1, RPS6, SFPQ, TUBB4A, DDX39B, TUBB6, MYH9, SHMT2, TUBB, TAGLN2, SF1, FTO, TAGLN, RPL10, IQGAP1, ALDH7A1, RPL14, MAP4, RPL18, NPM1, RPS28, PGK1, HNRNPA2B1, ATP5PO, HNRNPD, ZYX: Artenimol
DSP, DCD, PARP1, AHSG, APOA2, APOA1, APOA4, APP, ALDOA, ASPA, ITIH4, ITIH3, ITIH2, C1R, S100A9, PON1, ITIH1, HDAC8, CPN2, CPN1, SHBG, IGLV3-21, APOL1, GSN, SERPIND1, MGMT, F12, APOBR, KRT10, AGT, CCS, KRT16, SERPINA3, KRT14, A2M, C1QB, SEMG1, P4HB, KLKB1, C1QC, IL3, TF, MMP9, CP, APCS, HDAC1, C8G, HDAC4, GLRA1, SOD1, INS, TTR, F2, FCN3, PGLYRP2, MPG, PDCD6, C4BPA, ENO1, C4BPB, CLU, FGA, MT2A, IGKV1-17, PSPH, KRT6A, PDIA3, S100A2, KRT2, APLP2, KRT1, C5, APLP1, KRT5, TUFM, C1S, KRT9, EEF1A1, NME1, MT1A, SELENOP, GAPDHS, F13B, IGFALS, UTRN, TP53, CFB, ESR1, TPI1, S100A8, S100A7, CFH, CFI, BRCC3, A1BG, HPR, C4B_2, KNG1, C3, VTN, PRDX1, APOE, IGHA1, SIVA1, JUP, FN1, MT3, HRNR, MDM2, IGKV3-20, DAND5, HBA2, TP73, IGHM, SERPINA1, PZP, HBB, SERPINA6, C8B, ORM2, C8A, SERPINA4, JCHAIN, BDKRB1: Zinc
DSP, DCD, PARP1, AHSG, APOA2, APOA1, APOA4, APP, ALDOA, ASPA, ITIH4, ITIH3, ITIH2, C1R, S100A9, PON1, ITIH1, HDAC8, CPN2, CPN1, SHBG, IGLV3-21, APOL1, GSN, SERPIND1, MGMT, F12, APOBR, KRT10, AGT, CCS, KRT16, SERPINA3, KRT14, A2M, C1QB, SEMG1, P4HB, KLKB1, C1QC, IL3, TF, MMP9, CP, APCS, HDAC1, C8G, HDAC4, GLRA1, SOD1, INS, TTR, F2, FCN3, PGLYRP2, MPG, PDCD6, C4BPA, ENO1, C4BPB, CLU, FGA, MT2A, IGKV1-17, PSPH, KRT6A, PDIA3, S100A2, KRT2, APLP2, KRT1, C5, APLP1, KRT5, TUFM, C1S, KRT9, EEF1A1, NME1, MT1A, SELENOP, GAPDHS, F13B, IGFALS, UTRN, TP53, CFB, ESR1, TPI1, S100A8, S100A7, CFH, CFI, BRCC3, A1BG, HPR, C4B_2, KNG1, C3, VTN, PRDX1, APOE, IGHA1, SIVA1, JUP, FN1, MT3, HRNR, MDM2, IGKV3-20, DAND5, HBA2, TP73, IGHM, SERPINA1, PZP, HBB, SERPINA6, C8B, ORM2, C8A, SERPINA4, JCHAIN, BDKRB1: Zinc acetate
DTYMK: 2',3'-Dideoxythymidine-5'-Monophosphate
DTYMK: 3'-Fluoro-3'-deoxythymidine 5'-monophosphate
DTYMK: 3'-deoxy-3'-aminothymidine monophosphate
DTYMK: P1-(5'-Adenosyl)P5-(5'-(3'azido-3'-Deoxythymidyl))Pentaphosphate
DTYMK: Zidovudine monophosphate
DUT: 1-{(2S,5S)-4-FLUORO-5-[(TRITYLOXY)METHYL]TETRAHYDROFURAN-2-YL}PYRIMIDINE-2,4(1H,3H)-DIONE
DUT: Deoxyuridine-5'-Diphosphate
DYRK1A: Benzimidazole
DYRK1A: N-(5-{[(2S)-4-amino-2-(3-chlorophenyl)butanoyl]amino}-1H-indazol-3-yl)benzamide
DYRK3, MAOA, DYRK2, DYRK1A: Harmine
EBP, SIGMAR1: Arylacenamide
ECE1: 5-(2-hydroxyethyl)nonane-1,9-diol
ECHS1: 4-(N,N-Dimethylamino)cinnamoyl-CoA
ECHS1: Hexanoyl-CoA
ECI1, ACADM, ECHS1: Octanoyl-Coenzyme A
EDNRA: Actelion-1
EDNRA: Atrasentan
EDNRA: BQ-123
EDNRA: Clazosentan
EDNRA: Darusentan
EDNRA: SPP 301
EDNRA, EDN1: TBC-3711
EDNRA: Zibotentan
EDNRB, EDNRA: Ambrisentan
EDNRB, EDNRA: Aprocitentan
EDNRB: BQ-788
